Organism: Homo sapiens
Source: Harmonizome dataset GO Biological Process Annotations 2023
Set type: biological process
Association: gene-biological process associations from curated gene annotations
Measurement: association by literature curation

Genes (68):
- TRMT13 (tRNA methyltransferase 13)
- TYW5 (tRNA-yW synthesizing protein 5)
- CTU2 (cytosolic thiouridylase subunit 2)
- ELP5 (elongator acetyltransferase complex subunit 5)
- SSB (small RNA binding exonuclease protection factor La)
- TRMT9B (tRNA methyltransferase 9B (putative))
- METTL2B (methyltransferase 2B, tRNA N3-cytidine)
- NSUN2 (NOP2/Sun RNA methyltransferase 2)
- OSGEPL1 (O-sialoglycoprotein endopeptidase like 1)
- TRIT1 (tRNA isopentenyltransferase 1)
- WDR4 (WDR4 tRNA N7-guanosine methyltransferase non-catalytic subunit)
- THG1L (tRNA-histidine guanylyltransferase 1 like)
- PUSL1 (pseudouridine synthase like 1)
- METTL8 (methyltransferase 8, tRNA N3-cytidine)
- GON7 (GON7 subunit of KEOPS complex)
- THUMPD1 (THUMP domain 1 NAT10 acetyltransferase adaptor)
- TRMT1 (tRNA methyltransferase 1)
- LCMT2 (leucine carboxyl methyltransferase 2)
- MTO1 (mitochondrial tRNA translation optimization 1)
- YRDC (yrdC N6-threonylcarbamoyltransferase domain containing)
- BCDIN3D (BCDIN3 domain containing RNA methyltransferase)
- FTSJ1 (FtsJ RNA 2'-O-methyltransferase 1)
- PUS7 (pseudouridine synthase 7)
- TRMT44 (tRNA methyltransferase 44 homolog)
- KTI12 (KTI12 chromatin associated homolog)
- SARS1 (seryl-tRNA synthetase 1)
- DUS1L (dihydrouridine synthase 1 like)
- TYW1 (tRNA-yW synthesizing protein 1 homolog)
- TPRKB (TP53RK binding protein)
- TRMT112 (tRNA methyltransferase activator subunit 11-2)
- PUS3 (pseudouridine synthase 3)
- PUS1 (pseudouridine synthase 1)
- PUS10 (pseudouridine synthase 10)
- TRDMT1 (tRNA aspartic acid methyltransferase 1)
- DUS4L (dihydrouridine synthase 4 like)
- TRMT6 (tRNA methyltransferase 6 non-catalytic subunit)
- CTU1 (cytosolic thiouridylase subunit 1)
- TYW1B (tRNA-yW synthesizing protein 1 homolog B)
- AARS1 (alanyl-tRNA synthetase 1)
- GTPBP3 (GTP binding protein 3, mitochondrial)
- DTWD1 (DTW motif tRNA-uridine aminocarboxypropyltransferase 1)
- METTL1 (methyltransferase 1, tRNA methylguanosine)
- ALKBH1 (alkB homolog 1, histone H2A dioxygenase)
- OSGEP (O-sialoglycoprotein endopeptidase)
- TRMO (tRNA methyltransferase O)
- TARBP1 (tRNA guanosine 2 -O-methyltransferase TARBP1)
- QTRT2 (queuine tRNA-ribosyltransferase accessory subunit 2)
- QTRT1 (queuine tRNA-ribosyltransferase catalytic subunit 1)
- METTL6 (methyltransferase 6, tRNA N3-cytidine)
- MOCS3 (molybdenum cofactor synthesis 3)
- ANKRD16 (ankyrin repeat domain 16)
- TRMT10A (tRNA methyltransferase 10A)
- DTWD2 (DTW motif tRNA-uridine aminocarboxypropyltransferase 2)
- TYW3 (tRNA-yW synthesizing protein 3 homolog)
- URM1 (ubiquitin related modifier 1)
- WDR6 (WD repeat domain 6)
- ALKBH8 (alkB homolog 8, tRNA methyltransferase)
- DUS2 (dihydrouridine synthase 2)
- NSUN6 (NOP2/Sun RNA methyltransferase 6)
- CDKAL1 (CDKAL1 threonylcarbamoyladenosine tRNA methylthiotransferase)
- THUMPD3 (THUMP domain 3 tRNA guanosine methyltransferase)
- TRUB1 (TruB pseudouridine synthase family member 1)
- AARS2 (alanyl-tRNA synthetase 2, mitochondrial)
- TRMT61A (tRNA methyltransferase 61A)
- TYW2 (tRNA wybutosine-synthesizing protein 2)
- DUS3L (dihydrouridine synthase 3 like)
- THUMPD2 (THUMP domain 2 tRNA and snRNA guanosine methyltransferase)
- THADA (THADA armadillo repeat containing)

Gene list: tRNA modification
The covalent alteration of one or more nucleotides within a tRNA molecule to produce a tRNA molecule with a sequence that differs from that coded genetically. (Gene Ontology, GO_0006400)
Link: http://amigo.geneontology.org/amigo/term/GO_0006400
